Organism: Rattus norvegicus
Source: Gene Ontology annotations
Aspect: biological process
Further genes annotated only to more specific terms: 3883
Evidence codes: IEA electronic annotation; ISO sequence orthology

Genes annotated directly (4):
- Ddo (D-aspartate oxidase): involved in, IEA; ISO
- Grin1 (glutamate ionotropic receptor NMDA type subunit 1): acts upstream of or within, ISO
- Zfp568 (zinc finger protein 568): acts upstream of or within, ISO
- Zfp84 (zinc finger protein 84): acts upstream of or within, ISO

Genes annotated directly: involved in, IEA (16):
Adora1, Adora2a, Adora2b, Adora3, Gsg1l, Hip1, Itsn1, Lif, Madd, Nedd4, Neurl1, Nrg1, Osm, Plk3, Prkcg, Rptor

GO term: regulation of cell communication
Any process that modulates the frequency, rate or extent of cell communication. Cell communication is the process that mediates interactions between a cell and its surroundings. Encompasses interactions such as signaling or attachment between one cell and another cell, between a cell and an extracellular matrix, or between a cell and any other aspect of its environment.
Identifier: GO:0010646
Parent terms: is a regulation of cellular process
Regulates: regulates cell communication
Child terms with annotated genes: regulation of signal transduction (3319); regulation of cell communication by chemical coupling (2); positive regulation of cell communication (2093); negative regulation of cell communication (1691); regulation of cell communication by electrical coupling (17); regulation of hormone secretion (350); regulation of transmission of nerve impulse (31); regulation of Wnt protein secretion (5); regulation of AV node cell action potential (4); regulation of Purkinje myocyte action potential (1); regulation of SA node cell action potential (3); regulation of trans-synaptic signaling (776); regulation of synaptic signaling by nitric oxide (2)
